catecholaminergic polymorphic ventricular tachycardia 5
Homo sapiens, Rat Genome Database disease ontology annotations

A catecholaminergic polymorphic ventricular tachycardia that is characterized by autosomal recessive inheritance and has material basis in homozygous or compound heterozygous mutation in the TRDN gene on chromosome 6q22.

Identifier: DOID:0060679
Synonyms: CARDAR; cardiac arrhythmia syndrome, with or without skeletal muscle weakness; catecholaminergic polymorphic ventricular tachycardia 5, with or without muscle weakness; CPVT5; CVPT5
Parent terms: is a catecholaminergic polymorphic ventricular tachycardia; is a Muscle Weakness
Evidence codes: IAGP association of genotype and phenotype

Genes annotated directly (1):
- TRDN (triadin): IAGP from ClinVar; IAGP from OMIM; IAGP from ClinVar PMID:16199547; 7 more
